Organism: Rattus norvegicus
Source: Wikipathways, Enrichment Map gene sets

Genes (191):
Rps6ka3 Mos Map4k1 Map2k4 Ppp3cc Taok3 Hras Nfkb1 Map4k3 Fgf12 Rasgrf2 Map2k1 Crkl Map3k1 Mapk13 Fgf7 Mapk10 Map3k11 Ngf Atf2 Mknk1 Akt3 Mapkapk2 Dusp2 Dusp9
Map4k4 Cd14 Map3k6 Nfatc1 Cacng4 Ntf4 Rps6ka4 Rela Fgf5 Map3k5 Cacna1g Daxx Rac1 Dusp3 Cacna1a Tgfb2 Ppp3ca Pdgfrb Il1a Prkacb Fgfr1 Rasgrp2 Tmem97 Cacna1f Rras
Arrb1 Pla2g4a Mapk3 Cacnb2 Mapk8 Flnc Fas Arrb2 Rasgrp1 Cacna2d3 Cdc42 Map3k8 Cacna2d1 Egf Nfkb2 Ntrk2 Lamtor3 Cacna1b Fgfr3 Fgf17 Tgfb3 Fgf1 Flna Cacna1e Pla2g4e
Mapk14 Il1r1 Traf6 Cacng1 Mapk9 Fgfr4 Fgf2 Cdc25b Pak1 Tgfbr1 Fgf14 Akt2 Elk1 Il1r2 Rasgrp4 Mapt Ptpn5 Ikbkg Mapk8ip1 Cacng7 Grb2 Braf Elk4 Hspa1l Egfr
Mapkapk5 Nlk Gadd45a Fgf13 Fgfr2 Taok2 Cacna1d Sos1 Rras2 Nfatc3 Traf2 Ntrk1 Taok1 Ptpn7 Cacna1h Pak2 Prkcg Raf1 Tnfrsf1a Map4k2 Pla2g4d Jund Fgf9 Fgf10 Fgf19
Sos2 Stk4 Fos Mapk8ip3 Ikbkb Ppp5c Pla2g4b Map3k13 Tgfb1 Bdnf Fgf4 Fgf16 Map3k4 Cacng3 Fgf18 Fgf20 Gng12 Dusp4 Dusp10 Rap1a Map2k6 Stmn1 Il1b Fgf3 Rasa1
Cacna1s Cacna1c Prkca Faslg Ntf3 Cacnb4 Jun Map3k20 Flnb Cacng8 Map3k2 Tp53 Casp3 Pdgfa Akt1 Cacng5 Dusp8 Gna12 Fgf6 Map2k7 Pla2g4c Dusp16 Tab2 Prkcd Relb
Map3k14 Map3k7 Crk Mapk1 Fgf11 Rapgef2 Fgf8 Nras Rasgrp3 Nf1 Prkaca Ppp3cb Cacnb1 Chuk Hspb1 Mef2c

Pathway: MAPK signaling pathway
Identifier: WP358
